# Slc38a1

Organism: Mus musculus
Source: miEAA, miRTarBase mature

microRNAs (2):
mmu-miR-1949 mmu-miR-34b-5p
